Organism: Sus scrofa
Source: Gene Ontology annotations
Aspect: molecular function
Evidence codes: IBA biological aspect of ancestor; IEA electronic annotation; ISS sequence or structural similarity

Genes annotated directly (3):
- AKR1A1 (aldo-keto reductase family 1 member A1): enables, IBA; IEA
- AKR1B1 (aldo-keto reductase family 1 member B): enables, IBA; IEA; ISS
- ADH4 (alcohol dehydrogenase 4 (class II), pi polypeptide): enables, IEA

Genes annotated directly: enables, IBA (5):
- AKR1C1 (aldo-keto reductase family 1, member C1)
- AKR1C2 (putative aldo-keto reductase family 1 member C2)
- AKR1C3 (aldo-keto reductase family 1 member C3)
- AKR1D1 (aldo-keto reductase family 1 member D1)
- AKR1E2 (aldo-keto reductase family 1 member E2)

GO term: aldose reductase (NADPH) activity
Catalysis of the reaction: an alditol + NADP+ = an aldose + NADPH + H+.
Identifier: GO:0004032
Synonyms: alditol:NADP+ 1-oxidoreductase activity
Parent terms: is a alcohol dehydrogenase (NADP+) activity
Child terms with annotated genes: D-xylose reductase (NADPH) activity (1); L-arabinose reductase (NADPH) activity (1)
